Organism: Homo sapiens
Source: Enrichr library Rummagene signatures
Set type: gene sets mined from supplementary tables of open-access papers
Resource: https://rummagene.com/

Labelled up (21):
- ACAT2 (acetyl-CoA acetyltransferase 2)
- ANXA5 (annexin A5)
- ATF5 (activating transcription factor 5)
- ATXN2 (ataxin 2)
- AVPR1A (arginine vasopressin receptor 1A)
- CHKA (choline kinase alpha)
- CLU (clusterin)
- CXCL16 (C-X-C motif chemokine ligand 16)
- EBP (EBP cholestenol delta-isomerase)
- ETHE1 (ETHE1 persulfide dioxygenase)
- GNAI1 (G protein subunit alpha i1)
- GUSB (glucuronidase beta)
- HMGCR (3-hydroxy-3-methylglutaryl-CoA reductase)
- LGMN (legumain)
- MAL2 (mal, T cell differentiation protein 2)
- PDK3 (pyruvate dehydrogenase kinase 3)
- PNRC1 (proline rich nuclear receptor coactivator 1)
- S100A11 (S100 calcium binding protein A11)
- STARD4 (StAR related lipid transfer domain containing 4)
- TMEM97 (transmembrane protein 97)
- TP53INP1 (tumor protein p53 inducible nuclear protein 1)

Gene list: PMC5364060-NIHMS808256-supplement-supp table1.xlsx-ST1b-G2M Pathways Up - Genes-Cholesterol Homeostasis
Study: PMC5364060
